Organism: Homo sapiens
Source: Enrichr library GO Biological Process 2026
Set type: genes annotated to a Gene Ontology biological process
Resource: http://www.geneontology.org/

Genes (13):
ANAPC7, NSMCE2, CDC16, ANAPC5, DLGAP5, ESPL1, PLK1, RB1, UBE2C, ANAPC11, CUL3, CDC23, CDC20

Set: Positive Regulation of Metaphase/Anaphase Transition of Cell Cycle (GO:1902101)
